Compound: DITHIOLETHIONE
Species: Homo sapiens
Database: Probes & Drugs

Targets (11):
- LMNA (lamin A/C): biochemical pActivity 4.95
- CYP3A4 (cytochrome P450 family 3 subfamily A member 4): biochemical pActivity 5.0
- MAPT (microtubule associated protein tau): biochemical pActivity 4.8
- ALOX15 (arachidonate 15-lipoxygenase): biochemical pActivity 5.1
- KDM4E (lysine demethylase 4E): biochemical pActivity 4.55
- ALDH1A1 (aldehyde dehydrogenase 1 family member A1): biochemical pActivity 5.65
- HSD17B10 (hydroxysteroid 17-beta dehydrogenase 10): biochemical pActivity 4.7
- RORC (RAR related orphan receptor C): biochemical pActivity 4.75
- FFP: biochemical pActivity 4.85
- HPGD (15-hydroxyprostaglandin dehydrogenase): biochemical pActivity 5.2
- FTL (ferritin light chain): biochemical pActivity 4.5
